Organism: Homo sapiens
Source: Enrichr library Rummagene signatures
Set type: gene sets mined from supplementary tables of open-access papers
Resource: https://rummagene.com/

Labelled up (51):
ARHGAP42, C1QTNF1, CILP, CPPED1, DAAM1, DNER, DTNA, ERO1A, FAM89A, FAT4, FIG4, FMN1, GNA13, IFI35, JADE1, KCNB1, KIF13A, KIF5A, LARGE1, LEFTY2, LRRC8A, LRRFIP1, MICAL1, MMP19, MORF4L2,
MRAS, MX1, MX2, MYL9, NAA20, NDP, NID2, NKAIN1, NLN, PAWR, PDLIM1, PLOD3, PNP, PPFIA1, PPFIBP1, RAB18, RALA, SERPINE1, SESN1, SGTB, SLC44A2, SUCO, TAP1, TBC1D1, TRPV2,
ZDHHC14

Set: PMC7299312-pgen.1008601.s013.xlsx-UP E P NUP Endo 1 EndoIV-Unnamed 2
Study: PMC7299312
